Organism: Homo sapiens
Source: miEAA, NPInter mature

microRNAs (2):
- hsa-miR-125b-5p
- hsa-miR-877-3p

microRNA set: NONHSAG025544
